Trimethylpurpurogallin
Homo sapiens, Probes & Drugs

Targets (4):
- AMPC: biochemical pActivity 4.0
- MAPT (microtubule associated protein tau): biochemical pActivity 4.6
- TLR1 (toll like receptor 1): cellular pActivity 4.93
- TLR2 (toll like receptor 2): cellular pActivity 4.93
